Set: ribosome biogenesis (GO:0042254)
Organism: Drosophila melanogaster
Source: FlyEnrichr library GO Biological Process 2018
Set type: genes annotated to a Gene Ontology biological process

Genes (58):
- Nopp140 (Nopp140)
- dbe (dribble)
- wcd (wicked)
- RpL26 (Ribosomal protein L26)
- eIF6 (eukaryotic translation initiation factor 6)
- smid (smallminded)
- CG7006 (uncharacterized protein)
- CG6712 (uncharacterized protein)
- CG11563 (uncharacterized protein)
- sta (stubarista)
- CG13175 (uncharacterized protein)
- RpL14 (Ribosomal protein L14)
- Ddx1 (Dead-box-1)
- Nop60B (Nucleolar protein at 60B)
- Ns3 (Nucleostemin 3)
- CG17141 (uncharacterized protein)
- CG6769 (uncharacterized protein)
- CG11920 (uncharacterized protein)
- Noc2 (Nucleolar complex protein 2)
- RpL35A (Ribosomal protein L35A)
- Ran (Ran)
- bys (by S6)
- pix (pixie)
- CG10286 (uncharacterized protein)
- Ns1 (Nucleostemin 1)
- Dis3l2 (Dis3 like 3'-5' exoribonuclease 2)
- CG12288 (uncharacterized protein)
- Ran-like (Ran-like)
- CG9107 (uncharacterized protein)
- CG4022 (uncharacterized protein)
- CG9004 (uncharacterized protein)
- Dis3 (Dis3)
- CG10185 (uncharacterized protein)
- CG3594 (uncharacterized protein)
- Pop5 (POP5 ribonuclease P/MRP subunit)
- Mat89Ba (Maternal transcript 89Ba)
- RpL34b (Ribosomal protein L34b)
- RpS7 (Ribosomal protein S7)
- RpLP0-like (Ribosomal protein LP0-like)
- CG9799 (uncharacterized protein)
- Pop1 (POP1 ribonuclease P/MRP subunit)
- Pop4 (POP4 ribonuclease P/MRP subunit)
- Zfrp8 (Zinc finger protein RP-8)
- CG4866 (uncharacterized protein)
- CG13185 (uncharacterized protein)
- CG8414 (uncharacterized protein)
- l(2)k09848 (lethal (2) k09848)
- LTV1 (LTV1 ribosome biogenesis factor)
- Surf6 (Surfeit 6)
- CG1789 (uncharacterized protein)
- Rpp20 (Ribonuclease P protein subunit p20)
- RpL34a (Ribosomal protein L34a)
- l(3)07882 (lethal (3) 07882)
- CG1542 (uncharacterized protein)
- Nnp-1 (Nnp-1)
- nop5 (nop5)
- CG10341 (uncharacterized protein)
- mbm (mushroom body miniature)
